# protein localization to motile cilium

Organism: Macaca mulatta
Source: Gene Ontology annotations
Aspect: biological process
Evidence codes: IEA electronic annotation

A process in which a protein is transported to, or maintained in, a location within a motile cilium.

Genes annotated directly (3):
- CFAP58 (cilia and flagella associated protein 58): involved in, IEA
- DNAAF11 (dynein axonemal assembly factor 11): involved in, IEA
- ODAD4 (outer dynein arm docking complex subunit 4): involved in, IEA

Identifier: GO:0120229
Parent terms: is a protein localization to cilium
